Organism: Homo sapiens
Source: Harmonizome dataset COSMIC Cell Line Gene CNV Profiles
Set type: cell line
Association: gene-cell line associations by copy number variation of gene across cell lines
Measurement: copy number variation by microarray

Low copy number (4):
- ADAM6 (ADAM metallopeptidase domain 6 (pseudogene))
- CFHR3 (complement factor H related 3)
- CFHR1 (complement factor H related 1)
- ALG1L2 (ALG1 chitobiosyldiphosphodolichol beta-mannosyltransferase like 2)

Set: DG-75
